Organism: Homo sapiens
Source: Enrichr library Elsevier Pathway Collection
Set type: genes taking part in a curated pathway
Resource: http://www.transgene.ru/disease-pathways/

Genes (23):
FOXA2, GATA6, GDF11, HES1, HNF1B, HNF4A, INS, ISL1, MAFA, MAFB, MNX1, MYT1, NEUROD1, NEUROG3, NKX2-2, NKX6-1, NOTCH1, ONECUT1, PAX4, PAX6, PDX1, PTF1A, SOX9

Gene set: Transcription Factors in beta-Cell Neogenesis (Rodent Model)
